Compound: mitomycin C
Species: Homo sapiens
Database: DSigDB
Evidence: text mining of abstracts

Genes named with it (66):
- HRAS (HRas proto-oncogene, GTPase): PMID 20431309, 21646616, 24731471, 24021343, 21289082, 24353313
- ATP1B1 (ATPase Na+/K+ transporting subunit beta 1): PMID 22784791, 23250427, 23438087, 20195537, 22771115
- ATM (ATM serine/threonine kinase): PMID 20231360, 23399959, 22420423, 22313396, 21857991, 19926122
- ELF3 (E74 like ETS transcription factor 3): PMID 22697293, 23749114, 23060552, 19780956, 20735383, 24789349
- H2AX (H2A.X variant histone): PMID 22815636, 23696313, 21555580, 24376696, 20231360, 23580445
- CHEK1 (checkpoint kinase 1): PMID 23149695, 22326574, 24005565, 22863316, 24440306, 20536192
- PALB2 (partner and localizer of BRCA2): PMID 23744711, 22193777, 21135251, 22911665, 23341105, 23341105
- CHRDL1 (chordin like 1): PMID 21121372, 20226265, 20226265, 20580854, 19747535
- HUWE1 (HECT, UBA and WWE domain containing E3 ubiquitin protein ligase 1): PMID 24342616, 24342616, 24472556, 24472556, 23597704
- EGFR (epidermal growth factor receptor): PMID 23755922, 24514087, 20431309, 22223869, 20582392, 23749935
- IL2 (interleukin 2): PMID 23359502, 21473180, 21198749, 21171257, 24369156
- BRCA1 (BRCA1 DNA repair associated): PMID 20174566, 23509290, 20625817, 21135251, 23416467, 23399959
- PCNA (proliferating cell nuclear antigen): PMID 20385554, 23078585, 23388460, 20028736, 21355096, 19780956
- FGF13 (fibroblast growth factor 13): PMID 20731799, 23225855, 20730936, 22947291, 23043794, 23043794
- IL6 (interleukin 6): PMID 22558360, 19572808, 24971496, 24140590, 24374727, 20735383
- INS (insulin): PMID 20090301, 24262257, 21505275, 22564643, 20797835, 22326783
- TAF8 (TATA-box binding protein associated factor 8): PMID 24709747, 23660835, 23388460, 24123815, 21883722, 24356953
- PGP (phosphoglycolate phosphatase): PMID 20199337, 20002897, 20733018, 24950176, 22854319, 23533616
- BCL2 (BCL2 apoptosis regulator): PMID 21042433, 20155467, 19757172, 22421271, 24634186, 23060552
- IL10 (interleukin 10): PMID 23127396, 24971496, 21198749, 20725565, 24369156, 23406597
- TSC1 (TSC complex subunit 1): PMID 25003289, 22871735, 20594292, 20805509, 24418621, 21289082
- WASF1 (WASP family member 1): PMID 19593598, 19593598, 19593598, 21112256, 21112256, 21112256
- CYCS (cytochrome c, somatic): PMID 23318445, 19967538, 22421271, 24901052, 23322088
- TAS2R62P (taste 2 receptor member 62, pseudogene): PMID 20174566, 22077663, 20625817, 22611161, 24794430, 19572808
- TRAPPC9 (trafficking protein particle complex subunit 9): PMID 22445458, 22993057, 20551641, 23376209, 22233822, 21392948
- NANOGP8 (Nanog homeobox retrogene P8): PMID 22744428, 20708127, 22099180, 24123501, 24195026
- DDR2 (discoidin domain receptor tyrosine kinase 2): PMID 24252449, 21780919, 24106116, 24140590, 21903282
- RHO (rhodopsin): PMID 24488132, 21750619, 22705275, 19855288, 23719745, 23092262
- PLXNA3 (plexin A3): PMID 23329094, 21982106, 21573097, 22397954, 24590117, 23354567
- ATP8A2 (ATPase phospholipid transporting 8A2): PMID 23058633, 22158466, 23318445, 23518413, 23403237, 23084949
- HFM1 (helicase for meiosis 1): PMID 24036544, 24009516, 24723920, 20195537, 21883722, 22675465
- BCL2L1 (BCL2 like 1): PMID 23749114, 23060552, 24901052, 22895172, 20126473, 24858696
- ABCG2 (ATP binding cassette subfamily G member 2 (JR blood group)): PMID 21780918, 23705854, 20352460, 19780956, 21337383, 21040473
- CYREN (cell cycle regulator of NHEJ): PMID 23473374, 21976289, 22079359, 19657653, 22550844, 23127803
- VEGFA (vascular endothelial growth factor A): PMID 24125722, 24125722, 24023305, 22056834, 21241468, 23153547
- CDKN2A (cyclin dependent kinase inhibitor 2A): PMID 23055678, 24114858, 20623640, 24021343, 24021343, 22753594
- FN1 (fibronectin 1): PMID 22579993, 22386417, 21781463, 21801304, 24388052, 20485382
- ATR (ATR checkpoint kinase): PMID 23149695, 23399959, 24672057, 24005565, 22863316, 21857991
- DCR (Down syndrome chromosome region): PMID 22785581, 24427657, 22185749, 24979582, 21281068, 23334177
- HPD (4-hydroxyphenylpyruvate dioxygenase): PMID 21666237, 24262257, 22610443, 24505408, 23553437
- FXN (frataxin): PMID 23898106, 22660274, 20034732, 20040763, 20450923, 20485382
- MYC (MYC proto-oncogene, bHLH transcription factor): PMID 20708127, 22132187, 22132187, 21113744, 20940401
- NSG1 (neuronal vesicle trafficking associated 1): PMID 20235278, 22076566, 23433042, 20623640, 22579622, 22871735
- CYP2C8 (cytochrome P450 family 2 subfamily C member 8): PMID 20458282, 20458282, 24009851, 24009851, 22865094, 23454148
- CD44 (CD44 molecule (IN blood group)): PMID 21482433, 23827059, 22052369, 21138479, 21337383
- OPTN (optineurin): PMID 22558360, 22947291, 22947291, 20002897, 24374727, 21801304
- SLC22A3 (solute carrier family 22 member 3): PMID 19800897, 22744428, 20698772, 23128236, 20042025, 20708127
- TP53 (tumor protein p53): PMID 20579709, 20479887, 20798760, 22287315, 23246812, 23246812
- MAPK3 (mitogen-activated protein kinase 3): PMID 20034502, 21973306, 21810436, 20042515, 24388052
- XRCC4 (X-ray repair cross complementing 4): PMID 23660835, 24005565, 21785230, 20940401, 20940401
- EGF (epidermal growth factor): PMID 22967976, 24140631, 22326783, 20735383, 23704821
- KALRN (kalirin RhoGEF kinase): PMID 22193777, 20400963, 20471405, 22202891, 21458466, 20034732
- PARP2 (poly(ADP-ribose) polymerase 2): PMID 24091160, 20231360, 22326574, 20352460, 22114138, 22753594
- RPN2 (ribophorin II): PMID 21467080, 23267919, 23268016, 21160276, 22474446, 21980051
- CASP3 (caspase 3): PMID 23403205, 22229819, 20460713, 20034502, 22076566, 23483488
- TNF (tumor necrosis factor): PMID 24451124, 22947291, 21934654, 21934654, 20460713, 19940990
- CDT1 (chromatin licensing and DNA replication factor 1): PMID 22168771, 20111907, 20233511, 20233511, 20533531, 19757172
- STX2 (syntaxin 2): PMID 22649523, 22811533, 24584253, 22186359, 24921195, 24120399
- GP1BB (glycoprotein Ib platelet subunit beta): PMID 22657828, 22657828, 20428248, 22675465, 20531307, 23867477
- TCOF1 (treacle ribosome biogenesis factor 1): PMID 19800897, 20698772, 24106116, 24106116, 23432846
- LDHA (lactate dehydrogenase A): PMID 20803130, 20196562, 24950176, 20368111, 23936435, 21113744
- ABCA1 (ATP binding cassette subfamily A member 1): PMID 20130020, 20034502, 20002897, 23091446, 24789349, 22502731
- FSCN1 (fascin actin-bundling protein 1): PMID 22611161, 20603016, 22772369, 21115814, 21115814
- CHEK2 (checkpoint kinase 2): PMID 23433042, 22420423, 22420423, 22313396, 22313396, 24353313
- FANCI (FA complementation group I): PMID 22828868, 21355096, 21685936, 21478198, 21115814, 24124520
- CD4 (CD4 molecule): PMID 24608297, 21473180, 19744801, 21435151, 22961482, 24369156
